Compound: TRIMEBUTINE
Species: Homo sapiens
Database: Probes & Drugs

Targets (44):
- ADORA3 (adenosine A3 receptor): biochemical pActivity 4.52
- ADRA2B (adrenoceptor alpha 2B): biochemical pActivity 4.77
- ALDH1A1 (aldehyde dehydrogenase 1 family member A1): biochemical pActivity 4.62
- CACNA1A (calcium voltage-gated channel subunit alpha1 A): inhibitor
- CACNA1C (calcium voltage-gated channel subunit alpha1 C): biochemical pActivity 4.68
- CACNA1D (calcium voltage-gated channel subunit alpha1 D): inhibitor
- CACNA1F (calcium voltage-gated channel subunit alpha1 F): inhibitor
- CACNA1G (calcium voltage-gated channel subunit alpha1 G): activator
- CACNA1H (calcium voltage-gated channel subunit alpha1 H): activator
- CACNA1I (calcium voltage-gated channel subunit alpha1 I): activator
- CACNA1S (calcium voltage-gated channel subunit alpha1 S): inhibitor
- CACNB1 (calcium voltage-gated channel auxiliary subunit beta 1): inhibitor
- CACNB2 (calcium voltage-gated channel auxiliary subunit beta 2): inhibitor
- CACNB3 (calcium voltage-gated channel auxiliary subunit beta 3): inhibitor
- CACNB4 (calcium voltage-gated channel auxiliary subunit beta 4): inhibitor
- CHRM1 (cholinergic receptor muscarinic 1): antagonist
- CHRM2 (cholinergic receptor muscarinic 2): antagonist; cellular pActivity 5.92
- CHRM3 (cholinergic receptor muscarinic 3): antagonist
- CHRM4 (cholinergic receptor muscarinic 4): antagonist
- CHRNA4 (cholinergic receptor nicotinic alpha 4 subunit): biochemical pActivity 4.82
- CYP3A4 (cytochrome P450 family 3 subfamily A member 4): biochemical pActivity 4.9
- HIF1A (hypoxia inducible factor 1 subunit alpha): biochemical pActivity 5.9
- KCNH2 (potassium voltage-gated channel subfamily H member 2): biochemical pActivity 5.77
- KCNMA1 (potassium calcium-activated channel subfamily M alpha 1): inhibitor
- KCNMB1 (potassium calcium-activated channel subfamily M regulatory beta subunit 1): inhibitor
- KCNMB2 (potassium calcium-activated channel subfamily M regulatory beta subunit 2): inhibitor
- KCNMB3 (potassium calcium-activated channel subfamily M regulatory beta subunit 3): inhibitor
- KCNMB4 (potassium calcium-activated channel subfamily M regulatory beta subunit 4): inhibitor
- KCNN1 (potassium calcium-activated channel subfamily N member 1): inhibitor
- KCNN2 (potassium calcium-activated channel subfamily N member 2): inhibitor
- KCNN3 (potassium calcium-activated channel subfamily N member 3): inhibitor
- KCNN4 (potassium calcium-activated channel subfamily N member 4): inhibitor
- KMT2A (lysine methyltransferase 2A): biochemical pActivity 4.75
- LMNA (lamin A/C): biochemical pActivity 8.05
- MAPK1 (mitogen-activated protein kinase 1): biochemical pActivity 4.47
- MAPT (microtubule associated protein tau): biochemical pActivity 4.5
- MEN1 (menin 1): biochemical pActivity 4.75
- NR1I2 (nuclear receptor subfamily 1 group I member 2): biochemical pActivity 5.15
- OPRD1 (opioid receptor delta 1): biochemical pActivity 5.4
- OPRK1 (opioid receptor kappa 1): biochemical pActivity 6.72
- OPRM1 (opioid receptor mu 1): agonist; biochemical pActivity 6.7
- PDE4D (phosphodiesterase 4D): biochemical pActivity 4.58
- SLC6A3 (solute carrier family 6 member 3): biochemical pActivity 4.57
- SLC6A4 (solute carrier family 6 member 4): biochemical pActivity 6.06
